ATP-dependent citrate lyase complex
Homo sapiens, Gene Ontology annotations

A protein complex that catalyzes the cleavage of citrate into oxaloacetate and acetyl-CoA.

Identifier: GO:0140615
Parent terms: is a transferase complex
Aspect: cellular component
Evidence codes: IPI physical interaction

Genes annotated directly (1):
- ACLY (ATP citrate lyase): part of, IPI PMID:31873304
